# PMC2603135__F5

Organism: Homo sapiens
Source: Harmonizome dataset PFOCR Pathway Figure Associations 2023
Set type: pathway

Integrated Bioinformatics for Radiation-Induced Pathway Analysis from Proteomics and Microarray Data (Pathway Figure Optical Character Recognition, )

Genes (17):
- ANAPC4 (anaphase promoting complex subunit 4)
- BRCA1 (BRCA1 DNA repair associated)
- COMT (catechol-O-methyltransferase)
- DARS1 (aspartyl-tRNA synthetase 1)
- DDIT4 (DNA damage inducible transcript 4)
- GART (phosphoribosylglycinamide formyltransferase, phosphoribosylglycinamide synthetase, phosphoribosylaminoimidazole synthetase)
- GAS7 (growth arrest specific 7)
- GTF3C5 (general transcription factor IIIC subunit 5)
- HDAC1 (histone deacetylase 1)
- KHSRP (KH-type splicing regulatory protein)
- KLK4 (kallikrein related peptidase 4)
- MTDH (metadherin)
- RRM2 (ribonucleotide reductase regulatory subunit M2)
- STAM (signal transducing adaptor molecule)
- TAF1A (TATA-box binding protein associated factor, RNA polymerase I subunit A)
- UTS2 (urotensin 2)
- ZNF175 (zinc finger protein 175)

Study: PMC2603135
Link: https://pfocr.wikipathways.org/figures/PMC2603135__F5.html
